# propionate biosynthetic process

Organism: Escherichia coli K-12
Source: Gene Ontology annotations
Aspect: biological process
Evidence codes: IGI genetic interaction

The chemical reactions and pathways resulting in the formation of propionate, the anion derived from propionic acid.

Genes annotated directly (1):
- ackA (acetate kinase): acts upstream of or within, IGI with tdcD PMID:9484901

Identifier: GO:0019542
Synonyms: propionate anabolism; propionate biosynthesis; propionate formation; propionate synthesis
Parent terms: is a propionate metabolic process; is a short-chain fatty acid biosynthetic process
